Organism: Homo sapiens
Source: Human Phenotype Ontology gene annotations

Genes with this phenotype in their diseases (56):
- IFT140 (intraflagellar transport 140): Cranioectodermal dysplasia 5 (OMIM:621180, 1/1)
- HS6ST1 (heparan sulfate 6-O-sulfotransferase 1): Normosmic congenital hypogonadotropic hypogonadism (ORPHA:432, occasional)
- CHD7 (chromodomain helicase DNA binding protein 7): Normosmic congenital hypogonadotropic hypogonadism (ORPHA:432, occasional)
- FGFR1 (fibroblast growth factor receptor 1): Normosmic congenital hypogonadotropic hypogonadism (ORPHA:432, occasional)
- COMP (cartilage oligomeric matrix protein): Pseudoachondroplasia (ORPHA:750, frequent); multiple epiphyseal dysplasia type 1 (OMIM:132400)
- NSMF (NMDA receptor synaptonuclear signaling and neuronal migration factor): Normosmic congenital hypogonadotropic hypogonadism (ORPHA:432, occasional)
- TONSL (tonsoku like, DNA repair protein): SPONASTRIME dysplasia (ORPHA:93357, occasional)
- CHST14 (carbohydrate sulfotransferase 14): Musculocontractural Ehlers-Danlos syndrome (ORPHA:2953, very frequent); Ehlers-Danlos syndrome, musculocontractural type 1 (OMIM:601776)
- PROKR2 (prokineticin receptor 2): Normosmic congenital hypogonadotropic hypogonadism (ORPHA:432, occasional)
- AP4B1 (adaptor related protein complex 4 subunit beta 1): Severe intellectual disability and progressive spastic paraplegia (ORPHA:280763, very rare)
- TNXB (tenascin XB): Classical-like Ehlers-Danlos syndrome type 1 (ORPHA:230839, very frequent)
- GNRH1 (gonadotropin releasing hormone 1): Normosmic congenital hypogonadotropic hypogonadism (ORPHA:432, occasional)
- MCTP2 (multiple C2 and transmembrane domain containing 2): Distal deletion 15q syndrome (ORPHA:1596, frequent)
- KIF22 (kinesin family member 22): Spondyloepimetaphyseal dysplasia with joint laxity, leptodactylic type (ORPHA:93360, frequent)
- ADAMTSL2 (ADAMTS like 2): Dermatosparaxis Ehlers-Danlos syndrome (ORPHA:1901, very frequent)
- GNRHR (gonadotropin releasing hormone receptor): Normosmic congenital hypogonadotropic hypogonadism (ORPHA:432, occasional)
- NHLH2 (nescient helix-loop-helix 2): Normosmic congenital hypogonadotropic hypogonadism (ORPHA:432, occasional)
- SATB2 (SATB homeobox 2): SATB2-associated syndrome due to a chromosomal rearrangement (ORPHA:251028, occasional)
- DUSP6 (dual specificity phosphatase 6): Normosmic congenital hypogonadotropic hypogonadism (ORPHA:432, occasional)
- KDM6B (lysine demethylase 6B): neurodevelopmental disorder with coarse facies and mild distal skeletal abnormalities (OMIM:618505, 1/1)
- AP4E1 (adaptor related protein complex 4 subunit epsilon 1): Severe intellectual disability and progressive spastic paraplegia (ORPHA:280763, very rare)
- IPO8 (importin 8): VISS syndrome (OMIM:619472, 1/9)
- COL2A1 (collagen type II alpha 1 chain): Dysspondyloenchondromatosis (ORPHA:85198, very frequent)
- FGF8 (fibroblast growth factor 8): Normosmic congenital hypogonadotropic hypogonadism (ORPHA:432, occasional)
- MED12 (mediator complex subunit 12): FG syndrome type 1 (ORPHA:93932, frequent)
- PUF60 (poly(U) binding splicing factor 60): Intellectual disability-cardiac anomalies-short stature-joint laxity syndrome (ORPHA:508498, frequent)
- EMX2 (empty spiracles homeobox 2): Normosmic congenital hypogonadotropic hypogonadism (ORPHA:432, occasional)
- AEBP1 (AE binding protein 1): Ehlers-Danlos syndrome, classic-like, 2 (OMIM:618000, 4/4)
- TACR3 (tachykinin receptor 3): Normosmic congenital hypogonadotropic hypogonadism (ORPHA:432, occasional)
- WDR11 (WD repeat domain 11): Normosmic congenital hypogonadotropic hypogonadism (ORPHA:432, occasional)
- PLOD1 (procollagen-lysine,2-oxoglutarate 5-dioxygenase 1): Kyphoscoliotic Ehlers-Danlos syndrome due to lysyl hydroxylase 1 deficiency (ORPHA:1900, frequent)
- MARK2 (microtubule affinity regulating kinase 2): autosomal dominant intellectual developmental disorder 76 (OMIM:621285, 1/1)
- SPRY4 (sprouty RTK signaling antagonist 4): Normosmic congenital hypogonadotropic hypogonadism (ORPHA:432, occasional)
- KISS1 (KiSS-1 metastasis suppressor): Normosmic congenital hypogonadotropic hypogonadism (ORPHA:432, occasional)
- ATP6V1A (ATPase H+ transporting V1 subunit A): Autosomal recessive cutis laxa type 2, classic type (ORPHA:357074, very frequent)
- ATP6V1E1 (ATPase H+ transporting V1 subunit E1): Autosomal recessive cutis laxa type 2, classic type (ORPHA:357074, very frequent)
- MSTO1 (misato mitochondrial distribution and morphology regulator 1): Mitochondrial myopathy-cerebellar ataxia-pigmentary retinopathy syndrome (ORPHA:502423, frequent)
- COL5A1 (collagen type V alpha 1 chain): Classical Ehlers-Danlos syndrome (ORPHA:287, very frequent)
- TAC3 (tachykinin precursor 3): Normosmic congenital hypogonadotropic hypogonadism (ORPHA:432, occasional)
- PROK2 (prokineticin 2): Normosmic congenital hypogonadotropic hypogonadism (ORPHA:432, occasional)
- AP4M1 (adaptor related protein complex 4 subunit mu 1): Severe intellectual disability and progressive spastic paraplegia (ORPHA:280763, very rare)
- TDO2 (tryptophan 2,3-dioxygenase): familial hypertryptophanemia (OMIM:600627)
- COL1A1 (collagen type I alpha 1 chain): Classical Ehlers-Danlos syndrome (ORPHA:287, very frequent); Arthrochalasia Ehlers-Danlos syndrome (ORPHA:1899, very frequent)
- C1R (complement C1r): Ehlers-Danlos syndrome, periodontal type 1 (OMIM:130080, occasional)
- AP4S1 (adaptor related protein complex 4 subunit sigma 1): Severe intellectual disability and progressive spastic paraplegia (ORPHA:280763, very rare)
- SERPINH1 (serpin family H member 1): osteogenesis imperfecta type 10 (OMIM:613848, 1/1)
- COL5A2 (collagen type V alpha 2 chain): Ehlers-Danlos syndrome, classic type, 2 (OMIM:130010); Classical Ehlers-Danlos syndrome (ORPHA:287, very frequent)
- ATP6V0A2 (ATPase H+ transporting V0 subunit a2): Autosomal recessive cutis laxa type 2, classic type (ORPHA:357074, very frequent); Wrinkly skin syndrome (ORPHA:2834, very frequent)
- FGFR3 (fibroblast growth factor receptor 3): achondroplasia (OMIM:100800)
- DSE (dermatan sulfate epimerase): Musculocontractural Ehlers-Danlos syndrome (ORPHA:2953, very frequent)
- FGF17 (fibroblast growth factor 17): Normosmic congenital hypogonadotropic hypogonadism (ORPHA:432, occasional)
- PHIP (PHIP subunit of CUL4-Ring ligase complex): PHIP-related behavioral problems-intellectual disability-obesity-dysmorphic features syndrome (ORPHA:589905, occasional)
- COL1A2 (collagen type I alpha 2 chain): Arthrochalasia Ehlers-Danlos syndrome (ORPHA:1899, very frequent)
- KISS1R (KISS1 receptor): Normosmic congenital hypogonadotropic hypogonadism (ORPHA:432, occasional)
- ADAMTS2 (ADAM metallopeptidase with thrombospondin type 1 motif 2): Dermatosparaxis Ehlers-Danlos syndrome (ORPHA:1901, very frequent)
- LONP1 (lon peptidase 1, mitochondrial): CODAS syndrome (OMIM:600373)

Phenotype: Generalized joint hypermobility
Joint hypermobility (ability of a joint to move beyond its normal range of motion) affecting many or all joints of the body. In individuals with Joint hypermobility at multiple sites (usually five or more), the term generalized joint hypermobility is preferred.
Identifier: HP:0002761
Synonyms: Generalised joint laxity; Generalized joint laxity; Hypermobility of all joints
Parent terms: is a Joint hypermobility
